Organism: Homo sapiens
Source: ChEA3 tissue library, circulatory
Content: genes co-expressed with the factor in samples of this tissue

Co-expressed genes (300):
TMEM116, ZNF383, THAP6, SRGAP3, GABPB2, ZNF891, MCF2L2, ZNF382, ZNF568, ZNF546, ZNF667, TRMT9B, SAG, CCDC30, ZNF529, KIR3DX1, FAM227A, ZNF493, ZNF527, PLEKHA5, GTF2IRD2, RP11-307A17.2, ZNF548, WDR31, ZNF674,
ZNF566, CATSPER2, PIAS2, ZNF793, CDKL5, SLC14A2, TMEM67, EFCAB6, TTC39B, ZNF788P, SEC14L5, ZNF506, SCAND2P, PGBD4, ZNF611, PTBP2, ZNF780B, ARIH1, GREB1, ZNF224, HLA-DQA1, SSBP2, ZNF829, CA5B, KCNJ5,
LYRM7, PPM1A, PRDM7, CARF, MGAT4C, ASB3, PTGR2, ZNF91, AMY2B, GPR155, KANSL1L, LCLAT1, SUZ12P1, FAM221A, ZNF37BP, INO80D, INPP5B, AP4S1, THAP5, TCEANC2, NANOG, ADCY2, ZNF780A, MDM4, MUC20,
CCDC91, BBIP1, ZNF774, ZNF440, ASAH1, CTCFL, WFDC1, MTX3, SLC27A5, MTO1, DMAC2L, ZNF431, RGMA, ZBTB20, TOGARAM2, DPY19L1P1, ZFP82, ASPA, C5AR2, DNAL1, CROCCP3, TBC1D32, SLC35E3, SLC35A3, STK3,
PDE6A, SFXN2, KCNV1, TCEANC, ZNF826P, GPLD1, KLHL33, MRPL42, NPFFR1, ZNF439, KIAA0825, RRAGD, WHAMMP3, ZNF264, ZC3H6, TNRC6B, ADGRF1, ST8SIA5, L3MBTL4, ZNF556, FSD2, ZBTB25, ZNF665, ZNF7, SLC16A12,
ZNF626, GLB1L3, NCOA2, ZNF347, DBT, DRC8, ZNF660, TYW5, OPRD1, INPP4B, RP5-1000K24.2, CTD-2311M21.2, CSMD3, ALG11, ABAT, SLC25A16, ZNF141, FBXO48, AVIL, KIF6, ATXN3, ZNF44, TMEM236, METTL21A, IYD,
SACK1F, ZDHHC15, ZNF154, B3GAT1, SPPL2A, DISP2, PCDHA4, RNASEH2B, TIMM23B, MMS22L, C12orf76, CCDC66, CYP4F8, RP11-455G16.1, ZNF736, C4orf36, CCDC171, FBXL20, KRABD5, ZNF483, ZNF540, CHRM5, SAR1B, C2orf81, PPARGC1B,
C4BPB, POLK, MAP3K13, KBTBD12, PLXDC1, CTD-2554C21.2, ATP1B2, MAGI2, FMR1, CTC-281F24.3, RP11-33B1.1, RHD, AS3MT, CHRNA7, CYB5R5, ZNF549, SOX6, HELB, KLRD1, HYKK, N4BP2L2, RAB21, HACE1, C15orf40, ZNF570,
RP11-111M22.2, GADL1, CNTNAP2, NCOA1, CCDC7, SH2D3A, TCF23, SLC71A3P, RABGAP1L, STXBP4, SLC30A4, GK5, BCLAF3, FBXL4, PLA2G12A, ACOT11, DENND2C, BCO2, NAPG, UBN2, TRMT10B, SEC14L6, UNC13C, TEX9, NAPB,
ACSBG1, ZNF562, TRAPPC3L, RPS6KA5, DTWD2, PIGB, KCNA7, CTD-2026D20.3, DLEU1, STOX2, TFDP2, ZNF621, MINDY2, ZKSCAN3, PLEKHM3, HCAR1, AGO3, ALG10B, DSC2, ZNF555, ZNF875, STK33, PAAF1, S100PBP, LCN15,
RP11-74M13.4, SPN, LRRC74B, GPR85, ZNF101, NIBAN3, ZNF345, ZNF445, ZNF652, LECT2, SPIB, ZNF791, ZNF680, NF1, UGT1A1, POU5F2, SSTR2, ALG13, RC3H1, DENND1B, SLC30A2, HYCC2, RP11-504P24.3, ZNF814, TRIM73,
AP3B2, ZNG1A, FRRS1L, SPATA6L, SRGAP1, TMEM161B, ZNF471, ZNF765, TPRXL, EPM2AIP1, FOXL2NB, AL023806.1, CBLB, FGF12, SLC4A5, ANKRD20A19P, FTO, RORA, MYSM1, GIPR, ZNF441, TDRD3, EMSY, RBM12B, SHPRH

Transcription factor: ZNF844 (zinc finger protein 844)
